Organism: Homo sapiens
Source: miEAA, NPInter mature

microRNAs (43):
hsa-miR-510-5p hsa-miR-641 hsa-miR-2054 hsa-miR-6835-3p hsa-miR-532-3p hsa-miR-181c-3p hsa-miR-181a-3p hsa-miR-1260a hsa-miR-340-3p hsa-miR-508-3p hsa-miR-502-3p hsa-miR-23a-3p hsa-miR-3194-5p hsa-miR-4327 hsa-miR-330-3p hsa-miR-16-1-3p hsa-miR-203a-3p hsa-miR-497-3p hsa-miR-4267 hsa-miR-4325 hsa-miR-569 hsa-miR-424-3p hsa-miR-195-3p hsa-miR-143-3p hsa-miR-1260b
hsa-miR-877-3p hsa-miR-1296-5p hsa-miR-15a-3p hsa-miR-6838-5p hsa-miR-142-3p hsa-miR-4272 hsa-miR-629-3p hsa-miR-548u hsa-miR-452-3p hsa-miR-188-3p hsa-miR-4279 hsa-miR-1468-5p hsa-miR-4258 hsa-miR-15b-3p hsa-miR-1248 hsa-miR-543 hsa-miR-2053 hsa-miR-488-3p

microRNA set: CHRNE
